# Pad12 neuroblast

Organism: Drosophila melanogaster
Source: Alliance of Genome Resources curated wild-type expression

Neuroblast 12 of the dorsal anterior protocerebrum.

Genes expressed here (1):
- tll (tailless): (embryonic stage 11, in situ reporter) PMID:12835380

Identifier: FBbt:00005853
Parent terms: is a dorsal anterior protocerebral neuroblast
